Intrinsic apoptosis drivers, FerrDb: gene and evidence
Organism: Homo sapiens
Each line gives the evidence, then the gene.

GOBP: positive regulation of intrinsic apoptotic signaling pathway [SKIL promotes Intrinsic-apoptosis; go] -> SKIL
GOBP: positive regulation of intrinsic apoptotic signaling pathway [GSDME promotes Intrinsic-apoptosis; go] -> GSDME
GOBP: positive regulation of intrinsic apoptotic signaling pathway [ADCY10 promotes Intrinsic-apoptosis; go] -> ADCY10
GOBP: positive regulation of intrinsic apoptotic signaling pathway [RPS3 promotes Intrinsic-apoptosis; go] -> RPS3
GOBP: positive regulation of intrinsic apoptotic signaling pathway [EI24 promotes Intrinsic-apoptosis; go] -> EI24
GOBP: positive regulation of intrinsic apoptotic signaling pathway [FBXW7 promotes Intrinsic-apoptosis; go] -> FBXW7
GOBP: positive regulation of intrinsic apoptotic signaling pathway [CLU promotes Intrinsic-apoptosis; go] -> CLU
GOBP: positive regulation of intrinsic apoptotic signaling pathway [PTPN2 promotes Intrinsic-apoptosis; go] -> PTPN2
GOBP: positive regulation of intrinsic apoptotic signaling pathway [TP53BP1 promotes Intrinsic-apoptosis; go] -> TP53BP1
GOBP: positive regulation of intrinsic apoptotic signaling pathway [NHERF1 promotes Intrinsic-apoptosis; go] -> NHERF1
GOBP: positive regulation of intrinsic apoptotic signaling pathway [SOD1 promotes Intrinsic-apoptosis; go] -> SOD1
GOBP: positive regulation of intrinsic apoptotic signaling pathway [MTCH2 promotes Intrinsic-apoptosis; go] -> MTCH2
GOBP: positive regulation of intrinsic apoptotic signaling pathway [S100A9 promotes Intrinsic-apoptosis; go] -> S100A9
GOBP: positive regulation of intrinsic apoptotic signaling pathway [PIAS4 promotes Intrinsic-apoptosis; go] -> PIAS4
GOBP: positive regulation of intrinsic apoptotic signaling pathway [RACK1 promotes Intrinsic-apoptosis; go] -> RACK1
GOBP: positive regulation of intrinsic apoptotic signaling pathway [EIF5A promotes Intrinsic-apoptosis; go] -> EIF5A
GOBP: positive regulation of intrinsic apoptotic signaling pathway [NCK1 promotes Intrinsic-apoptosis; go] -> NCK1
GOBP: positive regulation of intrinsic apoptotic signaling pathway [BAD promotes Intrinsic-apoptosis; go] -> BAD
GOBP: positive regulation of intrinsic apoptotic signaling pathway [SFPQ promotes Intrinsic-apoptosis; go] -> SFPQ
GOBP: positive regulation of intrinsic apoptotic signaling pathway [SIAH1 promotes Intrinsic-apoptosis; go] -> SIAH1
GOBP: positive regulation of intrinsic apoptotic signaling pathway [PARK7 promotes Intrinsic-apoptosis; go] -> PARK7
GOBP: positive regulation of intrinsic apoptotic signaling pathway [UBB promotes Intrinsic-apoptosis; go] -> UBB
GOBP: positive regulation of intrinsic apoptotic signaling pathway [BBC3 promotes Intrinsic-apoptosis; go] GOBP: positive regulation of intrinsic apoptotic signaling pathway [BBC3 promotes Intrinsic-apoptosis; go] -> BBC3
GOBP: positive regulation of intrinsic apoptotic signaling pathway [MMP2 promotes Intrinsic-apoptosis; go] -> MMP2
GOBP: positive regulation of intrinsic apoptotic signaling pathway [FLCN promotes Intrinsic-apoptosis; go] -> FLCN
